Gene set: hsf4
Species: Homo sapiens
Database: Harmonizome dataset GeneRIF Biological Term Annotations
Description: heat shock transcription factor 4. Heat-shock transcription factors (HSFs) activate heat-shock response genes under conditions of heat or other stresses. HSF4 lacks the carboxyl-terminal hydrophobic repeat which is shared among all vertebrate HSFs and has been suggested to be involved in the negative regulation of DNA binding activity. Two alternatively spliced transcripts encoding distinct isoforms and possessing different transcriptional activity have been described. [provided by RefSeq, Jul 2008] (NCBI Entrez Gene Database, 3299)
Set type: biological term
Association: gene-biological term associations from literature-supported statements describing functions of genes
Measurement: association by literature curation

Genes (8):
DNASE2B, HSF2, HSF1, CRYAB, WRN, HSF4, HIF1A, RAD51
